# ectodermal dysplasia 14

Organism: Rattus norvegicus
Source: Alliance of Genome Resources disease annotations
Evidence codes: IEA electronic annotation

An ectodermal dysplasia characterized by scalp hypotrichosis and hypodontia that has material basis in homozygous or compound heterozygous mutation in the TSPEAR gene on chromosome 21q22.3.

Associated genes (1):
- Tspear (thrombospondin-type laminin G domain and EAR repeats): implicated via orthology, IEA based on TSPEAR (Hsa)

Identifier: DOID:0111662
Synonyms: ECTD14; ECTN14; ECTODERMAL DYSPLASIA 14, HAIR/TOOTH TYPE WITH OR WITHOUT HYPOHIDROSIS; Ectodermal dysplasia-14 of the hair/tooth type; hypohidrotic/hair/tooth/nail type; TSPEAR-related disorder of tooth and hair follicle morphogenesis
Parent terms: is a autosomal recessive disease; is a ectodermal dysplasia
